autosomal recessive intellectual developmental disorder 56
Homo sapiens, Alliance of Genome Resources disease annotations

An autosomal recessive intellectual developmental disorder that has material basis in homozygous mutation in the ZC3H14 gene on chromosome 14q31.

Identifier: DOID:0081217
Synonyms: INTELLECTUAL DISABILITY, AUTOSOMAL RECESSIVE 56; Mental Retardation, Autosomal Recessive 56; MRT56; ZC3H14-RELATED CONDITION
Parent terms: is a autosomal recessive intellectual developmental disorder
Evidence codes: IAGP association of genotype and phenotype; IEA electronic annotation

Associated genes (1):
- ZC3H14 (zinc finger CCCH-type containing 14): implicated via orthology, IEA based on Nab2 (Dme) | implicated, IAGP
